# calcium channel activity

Organism: Candida albicans SC5314
Source: Gene Ontology annotations
Aspect: molecular function
Evidence codes: IBA biological aspect of ancestor; IEA electronic annotation; IMP mutant phenotype; ISS sequence or structural similarity

Enables the energy-independent facilitated diffusion of a calcium ion through a transmembrane aqueous pore or channel.

Genes annotated directly (5):
- CCH1 (Cch1p): enables, IMP PMID:17275302; ISS PMID:17275302
- FLC2 (flavin adenine dinucleotide transporter): enables, IEA
- MID1 (Mid1p): enables, IMP PMID:17275302; ISS PMID:17275302
- YBH3: enables, IBA
- YVC1 (Yvc1p): enables, IBA

Identifier: GO:0005262
Parent terms: is a monoatomic cation channel activity; is a calcium ion transmembrane transporter activity
Child terms with annotated genes: voltage-gated calcium channel activity (1)
